Structure: M.vlpaaapp
Species: Caenorhabditis elegans
Database: Alliance of Genome Resources curated wild-type expression
Description: Vulval muscle 1, of lineage M.vlpaaapp.
Identifier: WBbt:0004854
Parent terms: is a vm1

Genes expressed here (15):
- ace-1 (Acetylcholinesterase 1): (Nematoda Life Stage, in situ reporter) PMID:10438595
- arrd-15 (Arrestin C-terminal-like domain-containing protein;Arrestin domain-containing protein 15): (Nematoda Life Stage, in situ reporter) PMID:7581455
- cdh-4 (Cadherin-4): (Nematoda Life Stage, in situ reporter) PMID:16480708
- dhrr-1 (G_PROTEIN_RECEP_F2_4 domain-containing protein): (Nematoda Life Stage, in situ reporter) PMID:7581455
- dhs-5 (putative oxidoreductase dhs-5): (Nematoda Life Stage, in situ reporter) PMID:16480708
- egl-15 (Myoblast growth factor receptor egl-15;receptor protein-tyrosine kinase): (Nematoda Life Stage, in situ reporter) PMID:11799068
- ergi-3 (Endoplasmic reticulum-Golgi intermediate compartment protein 3): (Nematoda Life Stage, in situ reporter) PMID:16480708
- F44B9.2 (uncharacterized protein): (Nematoda Life Stage, in situ reporter) PMID:11997343
- fbxl-4 (F-box domain-containing protein): (Nematoda Life Stage, in situ reporter) PMID:11997343
- gly-18 (GLYcosylation related): (Nematoda Life Stage, in situ reporter) PMID:11744632
- M60.6 (Tetraspanin family protein): (Nematoda Life Stage, in situ reporter) PMID:16480708
- npr-16 (G-protein coupled receptors family 1 profile domain-containing protein): (Nematoda Life Stage, in situ reporter) PMID:16480708
- rbc-1 (RAVE complex protein Rav1 C-terminal domain-containing protein): (Nematoda Life Stage, in situ reporter) PMID:16480708
- rev-1 (DNA repair protein REV1): (Nematoda Life Stage, in situ reporter) PMID:16480708
- unc-53 (Adapter protein unc-53;Calponin-homology (CH) domain-containing protein): (Nematoda Life Stage, in situ reporter) PMID:12091307
